Organism: Homo sapiens
Source: Harmonizome dataset GeneRIF Biological Term Annotations
Set type: biological term
Association: gene-biological term associations from literature-supported statements describing functions of genes
Measurement: association by literature curation

Genes (147):
ITGB1, GSTT1, KISS1, EPO, IL1B, RUNX1T1, JAK2, IL33R, FOLR2, SLC22A2, TLR4, RHD, DPYS, DRD2, LEP, F10, CCND1, ITGA7, BECN1, ATP1A1, PLA2G3, GRP, CDKN2A, PLEC, HMOX1,
DGKZ, CXCL10, EZR, GLCE, KIT, PARK7, FMR1, NGFR, CAPN3, NXNL1, SCD, GDNF, MDM2, CTLA4, TNIK, AKT2, TNFRSF6B, SLC7A5, CCHCR1, L1CAM, GRN, APOE, TJP1, TERT, FABP1,
CD27, NPPB, SETD2, GLP1R, HP, PDC, PON1, HTR1A, SNIP1, PRDM14, CD163, PTHLH, MBP, NFKB1, SCGB1A1, ESM1, ADRB2, CXCR3, APP, FABP3, HIF1A, SSTR2, PER2, MIRLET7A3, PRNP,
MBTD1, LYN, EIF4E, HBB, TJP2, TP53, FUS, S100B, F12, UPK2, OGG1, HPR, ICAM1, APOA1, ABCB1, CHEK1, DRD4, GPC3, VCAM1, DNMT3L, NR3C2, CRP, FXYD1, IDO1, CYP21A1P,
HMGN5, C4A, FOXM1, MCL1, TTR, EZHIP, HMGB1, SIX1, ATP1A3, PTMA, IDH2, C4B, CYP2B6, CFH, BRCA1, ACKR1, AFP, EGR1, DNMT3A, PRKAR1A, MTDH, MGMT, PEAK1, HLA-B, HRH4,
SULT2B1, GSTM1, DEFA1, TNF, ALB, APOBEC3F, POMC, PLCB1, ERBB2, HBA1, MAZ, APOBEC3G, CYP21A2, XRCC6, DNAJB8, CETP, TLR7, TIRAP, DNMT3B, IL6, MECP2, EPAS1

Set: offers
